# hereditary desmoid disease

Organism: Homo sapiens
Source: Alliance of Genome Resources disease annotations
Evidence codes: IAGP association of genotype and phenotype

A syndrome characterized by extraintestinal manifestation of familial adenomatous polyposis that has material basis in in some cases by extreme 3' mutation in APC on 5q22.2.

Associated genes (1):
- APC (APC regulator of Wnt signaling pathway): implicated, IAGP

Identifier: DOID:0111349
Synonyms: desmoid tumor caused by somatic mutation; familial infiltrative fibromatosis; FIF
Parent terms: is a familial adenomatous polyposis; is a Abdominal Neoplasms; is a Aggressive Fibromatosis
